Organism: Mus musculus
Source: TFLink, small- and large-scale evidence (part 3 of 3)

Targets, continued:
Cenpm, Spata6l, Pknox1, Syne2, Dennd5a, Wiz, Gars1, Comt, Tmem106b, Fubp3, Nsdhl, Adar, Ak6, Gpatch2l, Tigd3, Gtf3c5, Def8, Trav15-1-dv6-1, Nphp4, Thoc2, Atp8a1, Slc39a13, Sdf4, Ccdc59, Sh3kbp1,
Tmem268, Tent5d, Psip1, Kif7, Zfp367, Wfs1, Ube2t, Tmem42, Samsn1, Mzt2, Hic1, Drc3, Slc2a9, Rnf126, Traj6, Mthfd2l, Abitram, Gnl3l, Slc38a12, Rdm1, Cstad, Hoxd9, Gtf3c2, Lca5, Capn2,
Atp5me, Tec, Ggta1, Bivm, Chd2, Fnbp4, Dnaja3, Sdha, Zfp341, Ptpn22, Qpctl, Dtl, Cbr1, Mettl13, Fancl, Isy1, Mre11a, Pias4, Gpatch11, Kyat1, Ppat, Slc37a2, Mrps35, Hnrnpa2b1, Ppp2r5c,
Clasrp, Lsm12, Rhno1, Crtc3, Rab30, Taf1b, Zdhhc20, Katnbl1, Tceanc2, Kbtbd3, Mpp1, Zfp938, Ap3s1, Erbb2, Lrp10, Znhit6, Cnpy3, Haus3, Hipk1, Anxa7, Kctd12, Ergic3, Mafk, Zfp319, Trat1,
Celf5, B4galt7, Arf4, Rbms2, Gmppb, Nfkbie, Rdh5, Itgb7, Psme3ip1, Nek3, Kdelr1, Mns1, Tmem39b, Sdhaf4, Smad7, Selenoo, Zdhhc5, Dgkq, Wapl, Sf3b2, Rnf182, Vps51, Psmc1, Pgrmc1, Prkar2b,
B4galt5, Midn, Blcap, Gnpat, Chka, Plscr2, Sec61b, Elof1, 3300002I08Rik, Gnai3, Prr11, Kifc5b, Atraid, Rnf2, Hcst, Clec16a, Prr3, Sf3a1, Gpkow, Map2k3, Mcph1, Tlcd2, Sike1, Sys1, Lrrc75a,
Ccdc87, Disp2, Ggcx, Ehd3, Igfbp4, St6galnac6, Cd44, Cyp20a1, Atxn7l3, Pitpnc1, Mkln1, Cmas, Zfp580, Gm28557, Zfand5, Mdn1, Gm3625, Sclt1, Cbx1, Ppm1b, Gltp, Espl1, Vti1a, Abcc1, Mprip,
Hus1, Bloc1s5, Spice1, Ranbp3, Prdx6, Itga4, Fstl3, Cfdp1, H2-Q7, Hspa4, Kdm6a, Per1, Ptpn1, Ms4a4c, Glra1, Ssb, Fbrsl1, Prpf40a, Mrpl58, Zfp383, Cenpw, Ccpg1, Otud4, Scaf4, Psmg3,
Traf6, Taco1, Ndufaf3, Smarca4, Ykt6, Oard1, B230307C23Rik, Rnf40, Slc26a2, Id2, Ece2, Trim69, Fam117a, Syt7, Exoc2, Kdm4d, Sbds, Kcnc1, Rapgef3, Tmem41a, Asf1b, Cep112, Lipt1, Zfp622, Arhgap11a,
Lclat1, Slc30a6, Btrc, Mettl8, Dand5, Rab4b, Acot8, Zfp608, Herc2, Alkbh7, Hivep2, Crlf2, Cdkn1b, Pcf11, Arl6ip1, Cks2, 4930519G04Rik, Fkbp8, Mamstr, Rpp38, Qtrt1, Sgms1, Atad5, Spire2, Sgsm2,
Hdgfl2, Phactr2, Slc25a4, Mrpl38, Anapc7, Hsd17b10, Prrc2b, Kif18a, Rab1b, Hoxc5, Anapc1, Chchd2, Dcaf11, Atp6v1c1, Noc4l, Pex11a, Zeb1, Arhgap33, Dennd4a, Ckap2l, Prrc2a, Hsf1, Rnf103, Fam76b, Mad2l1,
Gpatch1, Pigv, Nup43, Kpna2, Egr1, Plag1, Hsp90b1, Taz, Wbp1, Lamtor4, Tcf4, Tpx2, Tbk1, Gemin2, Aox1, Tent4a, Aanat, Kdm8, Arel1, Zfp81, Polr3gl, Plscr1, Bbs4, Smap1, Traj5,
Iqgap1, Srgn, Alkbh1, Atad1, Arfip2, Atf7, Npepl1, Tm9sf2, Pjvk, Trbv12-2, Smpd1, Dnajc3, Jrk, Sell, Ccdc83, Dnajc4, Klf11, Tlnrd1, Zbtb12, Naa25, Arfgap2, Fut10, Ywhae, Il17a, Ankrd52,
Zfand2b, Fbxl14, Klhdc3, Ap1m1, Dcp1a, Phf12, Cetn2, Stau1, Timm29, Spop, Pheta1, Secisbp2l, Alg13, Tada2b, Cox5b-ps, Vav2, Lmna, Snx5, Yipf5, Map3k10, Armc9, Tmf1, Rarg, Zfyve19, 2010315B03Rik,
Hp1bp3, Bdp1, Ap1g1, Ifi204, Napepld, Fam98a, Cytip, Wipi2, Arsk, Actr8, Plxna1, Sart3, Rpl32, Mbd3, Rras, Dock2, Lrrc59, Aga, Gm14403, Tnfrsf4, Id3, Hes6, Abca5, Tspan5, Ralgps1,
Fars2, Mcm8, P4hb, Edem2, Mink1, Nagpa, Spef2, Hnrnpdl, Misp3, Ap4e1, Tnfaip8, Ccnt2, Shcbp1l, Bbs7, Zbtb44, Pter, Cebpb, E2f2, Sit1, Rrm1, Grk2, Camsap1, Nlk, Ctbs, Riok1,
Zfp51, Cfap299, Srrm1, Adamts6, Rab22a, Mtrex, Xpo6, Trbv1, Ugt1a6a, Sp6, Ddx39a, Dnal4, Rbm42, Fbxo17, Nme5, Uhrf1, Fgf18, Enkur, Sil1, Proser1, Ints12, Pde4dip, Dennd6b, Slc25a26, Cep164,
P3h1, Exd1, Gdf9, Ubxn1, Mid1, Ggt7, Ly6a, Kat8, Psme4, Epg5, Ccdc66, Atox1, Zfp142, Lrpap1, Ubtd1, Tpm4, Styx, Tnfaip1, Catsperg1, Oxa1l, Ankrd35, Zfp451, Dnai4, Nrxn2, Grin1,
Cradd, Usp19, Ankhd1, Atp5f1d, H2-DMb2, Bpnt2, Spred1, Mrpl55, Ercc5, Ubb, Wdr74, Inf2, Ca13, Srsf2, H13, Ctnnbl1, Gpbp1l1, 2310057M21Rik, Cln5, Ndufs8, Fam107b, Fbxl21, Pstk, Champ1, Uap1l1,
Acss1, Gm43720, Cacng2, Cuedc1, Agpat1, Fam8a1, Rab3a, Mro, Arhgap18, Arhgef18, Haus5, Atp6v0a1, Wdr89, Cluh, Lhpp, Rpl17, Hmg20a, Sp1, Zcchc7, Rab3gap1, Kifbp, Fam219a, Zfp609, Hook1, Dnlz,
Oser1, Syngap1, Appl2, Igsf11, Uggt1, H2-D1, Rpl37a, Eif2b4, Mpdu1, Suz12, Stard3, Gm28047, Pgm2l1, Pdcd2, Pcbd2, Lancl1, Nfx1, Man2b2, Coq4, Creld1, Mrps18c, Slc1a4, Sh3glb1, Gbp2, Gm6658,
Lrig2, Actl6a, Gid4, Ttc21a, Spn, Akap7, Mrpl3, Clec2i, Ankrd50, Eef1g, Phyh, Mcm6, Ccdc17, Stard4, Abraxas1, Cdk7, Pde3b, Gypa, Inpp5a, Selenow, Zbtb25, Cfap57, Spsb3, Mbnl3, Fbxl13,
Tpp2, Kat2b, Zfp668, Zfp26, Arid3b, Ttll13, Snx19, Atp6v0a2, Tmppe, Ttc9c, Ndufb7, Tmco6, Irak2, Map1lc3b, Krcc1, Ip6k2, Mrrf, Magoh, Tbcd, Gipc1, Cpne2, Gimap9, Trp53, Maskbp3, Etaa1,
Arid1b, Mbd6, Bnip1, Adcy7, Atf5, Larp4b, Stim2, Plagl1, Ddx50, Socs7, Pms1, Rpia, Prrc2c, Bcl2a1b, Pdxk, Vezt, F8a, Cep97, Lcmt1, Ptcd1, Boll, Acsl4, Atrn, Tnfrsf12a, Mthfsd,
Lypla2, Mapk1, Rpl26, Fbxo3, Gm7008, Gpr137, Gse1, Pard6b, Gm10190, Pdp1, Rrp8, Tbc1d13, Nt5m, Picalm, Timp2, Gde1, Actr1b, Exoc4, Gm20449, Rbm14, Dhx40, Pigu, Gcc1, Neil2, Vps35l,
Fam78a, Vps26c, Npm1, Gsk3a, Zfp268, Cep192, Ccdc191, Api5, Sting1, Atp6v0d2, Zer1, Ube2d2a, Srsf6, Cfap119, Zdhhc14, Esd, Mrps22, Slc6a21, Atp6v1h, Synrg, Ccdc74a, Diablo, Emc7, Eif4a2, Cd93,
Mtmr2, Brwd1, Bcl2l12, Usp1, Setmar, Smim33, Lrguk, Rnf6, Fryl, Snx10, Dync1i2, Zfp110, Ccdc6, Coa4, Nudt6, Eif3a, Nlrc3, Mllt10, Ap2b1, Csnk1g3, Cltb, Aldh16a1, Prrc1, Hbp1, Rab5a,
Zfp101, Tlcd5, Cdh24, Dynll1, Gemin4, Izumo4, Ahsa2, Brms1l, Ubqln4, Zfp65, Zfp953, Map2k5, Tmem161a, Zdhhc6, Khk, Arl4c, Blmh, Rapsn, Mecp2, Zfp382, Zfand2a, Cd200r3, Scnn1g, Mrpl19, Ppp1r3e,
Numbl, Cep63, Gm20518, Nab2, Gbp10, Btaf1, Mtco2, Rnf220, Dusp10, Gm12258, Racgap1, Pno1, Ankrd16, Klhl35, Rcor3, Akt1, Tnni3, Shld2, Itgb8, Akirin1, Brat1, Mgarp, Fhit, Dclre1c, H2bc9,
Orc2, Ski, Rpl21, Tbck, Tsc2, Morf4l1, Wnk1, Psmd13, Elmod2, Myc, Bzw2, Depdc1a, Tapbp, Mrpl41, Srsf5, Nisch, Zcchc24, Nelfcd, Far1, Tnks, Tacc1, Ddx18, Dnajc7, Ccser2, Pkm,
Nudt14, Pa2g4, Gpn2, Zfp267, Csrnp2, Epo, Znrf2, Lgals8, Cdca7, Nav2, Clic1, Scaf11, Ogfrl1, Rfesd, Emc6, Coasy, Glcci1, Atg12, Mien1, Mrm1, Cherp, Txndc12, Thumpd2, Tchp, Ccdc124,
Ppp1r16a, Dock9, Dis3, Gm16181, Casp8, Eefsec, Zfp58, Itgav, Ift22, Klhl20, Rdh14, Sipa1, Tmed5, Fam133b, Timcc, Pitrm1, Dnaaf10, Scp2, Gpaa1, Lsm14b, Parn, Rab35, Usp45, Slc25a36, Zbtb7c,
Rab28, Rbbp6, Drap1, Zfp710, Actrt3, Trmt1l, Kbtbd7, B3galnt2, Slc25a5, Strbp, Scrn3, Czib, Snapc3, Rsl1d1, Dhx34, Eif3d, Gprasp3, Zfp426, Mphosph8, Syne3, Tcea2, Tprg1l, Tomm6, Rasgrp4, Zfp180,
Elf3, Dpf3, Pycard, Ctnnb1, Mrps24, Chp1, Pbx3, Sgk3, Hs6st1, Tafa2, Utp23, Mid1ip1, Il22, Arid4a, Gfm2, Dnajc1, Rnf139, Agap3, Rad50, Gopc, Napa, Pkib, Nelfa, Acin1, H2bc4,
Ddn, Nedd9, Myg1, Zc3hav1, Chrac1, Ing1, Gla, Zmynd12, Snx25, Cdc42ep4, Cd164, Eif2s1, Dazap1, Tubb2b, Hspa5, Ifit1bl2, Ift88, Islr2, Il7r, Mysm1, Bysl, Idh1, Rnf181, Dlgap3, Slc41a1,
Hoxa9, Nup42, Rgs3, Tmem151a, Bub3, Sec24d, Dhps, Papolg, Dclk2, Cyld, Jmjd6, Hnrnpf, Ppig, Gmnn, Asxl1, Zfp329, Pnpla2, Lonp2, Tbc1d22a, Nudt4, Pgrmc2, Osbpl5, Clk4, 9430015G10Rik, R3hdm2,
Hspb6, Nnt, Cacnb1, Ebpl, Nol12, Chmp3, Entpd5, Wdr33, Pitpnb, Adamts17, Ipmk, Fundc1, Adam15, Exosc7, Ets1, Pink1, Ythdc1, Ninj2, E130208F15Rik, Gm10801, Fra10ac1, Kdm5a, Tatdn3, Eif3i, Dock8,
Arhgap30, Trib3, Chaf1a, Btbd2, Il15ra, Dazap2, Nolc1, Dtd2, Eif3k, Cdk5r2, Tmem94, Snx13, Rabl3, Sergef, Plec, Alkbh8, Gm42957, Pold1, Sh2d2a, Aldh7a1, Il1r2, Sbk1, Eea1, Kcnk5, Arf1,
Ccp110, Cracr2a, Smarca5, Psma7, Slc41a3, Dnaja1, Gtf2h3, Pacsin2, Ibtk, 4930524J08Rik, Fam241a, Mtmr12, Ints4, Ppp2r5e, Slc52a2, Pak1ip1, Srfbp1, Ercc8, Cul4a, Fntb, Apba1, Nup160, Ehmt1, Mphosph10, Ralgps2,
Otulin, Rps12, Chchd3, Psma4, Zfp362, Lime1, Polr2a, Macrod1, Afg3l1, Rps15, Nkap, Sdc4, Gart, Mgat2, Cdc34, Fads6, Nol8, Cnep1r1, Msh6, Pdk2, Trim44, Stx8, Aar2, Dus4l, Rad51ap1,
Cops6, Zfp60, Rapgef2, Dhrs13, Sgpl1, Bmi1, Lpin1, Ulk4, Wrn, Prdm11, Gtpbp10, Rrp7a, Slc7a6, Ifng, Map3k8, Fan1, Mapk8, Zfp276, Il4ra, Dph1, Polr2g, Tmem167b, Srrm2, Zfp93, Tnfrsf8,
Rpl11, Tnfaip3, Pheta2, Cdkn2d, Adck5, Baz1a, Map7, Mndal, Slc25a15, Ptges3, Cd82, Dynlrb1, Fem1c, Cxcr4, Tmem43, Gtf2ird2, 9130213A22Rik, Gar1, Ywhab, Abhd14a, Med21, Tsnax, Fermt3, Rbm38, Ropn1l,
Mmab, Parp3, Cenpe, Adcy9, Stat5a, Tbcb, Cap1, Dpep2, Pwp1, Mlxip, Btc, Prpf38b, Mfsd12, Gtf2i, Rps7, Klhl6, Kctd14, Pgghg, Phf19, Impdh1, Acad10, Oacyl, Ppp3cb, Irag2, Washc5,
Slc8b1, Hdhd2, Slc30a3, Rock1, Rfx2, Syngr1, Polr2h, Tuba1b, Zc4h2, Cep41, Rhpn2, Slc25a29, Rps6ka1, Hscb, P2rx4, Pdcd10, Tmem97, Trip4, Strip1, Ccdc50, Rala, Aldoa, Mrps2, Mex3c, Stard7,
Tmem169, Ripor1, Copa, Tsfm, Isca2, Nsa2, Nemp2, Adss2, Dctn6, Arhgef3, Ndufa8, Eprs1, Zfp692, Gnb1, Rbmx, Ube2q1, Trappc2, Rtf2, Cnpy2, Cyba, Msl2, Pabpn1, Med8, Tpst1, Ccser1,
Cdk11b, Serhl, Lrrc42, Arhgap10, Herc4, Smarcal1, Gm9903, Usp4, Bach1, Sppl2b, Arid3a, Atp6v1e1, Nlrx1, Rgs16, 3110070M22Rik, Mmut, Vta1, Eif4g1, Cdkn2aip, Eif2s3x, Slc25a1, Smndc1, Alyref2, Grk5, Yeats2,
Them4, Nifk, Spry2, Abcg2, Kat6a, Klf9, Get3, Gon7, Tpbg, Lrrc57, Leng1, Elovl5, Acbd3, M6pr, Cops3, Mast2, Phgdh, Myh9, Fgd3, Fhip2a, Pwp2, Slx4, Ago4, Syce2, Tor1aip1,
Cd99l2, Tax1bp3, Ebna1bp2, Capza1, Rmdn3, Yme1l1, Stam, Ccdc138, Slc49a4, Zfp422, Tmem181a, Bsdc1, Mettl2, Wac, Thap12, Filip1l, Pigb, Wbp1l, Myo1e, Shfl, Rpgrip1l, Polr2i, Rnf26, Nrip1, Dgcr6,
Grpel1, H1f0, Tlr1, Ncoa6, Lmo7, Ipo9, Nfkbid, Ccnf, Rbak, Mynn, Slc28a2, Dock11, Arl6ip5, Rabgap1l, Snrnp200, Chmp1a, Wdr6, Uchl5, Pgap2, Suclg1, Atg16l2, Pik3c3, Ttf1, Nek1, Dad1,
Orc4, Tmem256, Top1, Lss, Klhdc2, Aunip, Elp2, Ints1, Amd1, Agtpbp1, Fbxl12, Tmem120b, Arhgef10, Rap2c, Gapvd1, Slco4a1, Atxn1l, Zfp944, Amtn, Sh3tc1, Ddrgk1, Ift54, Luc7l2, Mcrip1, Dnajc12,
P2rx7, Cbx5, Sac3d1, Ccdc186, Fasn, Fosb, Rapgef1, Pfn4, Emc3, Pola1, Sgf29, Zfp236, Edc4, Dbf4, Garre1, Suds3, Zfp940, Rtraf, Nadk, Cyren, Elovl2, Qki, Ubn1, Mrpl42, Atxn7l2,
Git2, Pomt1, Capsl, Bloc1s2, Arglu1, Rab6b, Morc2a, Ndufb10, Mrpl30, Cacnb3, Gm10717, Spata31e2, Noa1, Cmpk1, Slc35a1, Pitpnm1, Gigyf2, Sumo3, Lcp2, Gba1, Glul, Nat8f1, Gtf2a1, Trp53rka, Ppm1d,
Cyth3, Ncaph, Pop1, Fbxo24, Vwa1, Gps2, Itga2b, Mdp1, Bnip2, Pdcl, Pcgf1, Mtfr2, Mcidas, Nedd8, Raly, Tmem234, Idua, Osbpl11, Nck2, Birc2, Nat10, Dgkz, Nr4a3, Agl, Pard6a,
Fgf2, Usp37, Mapkapk2, Sub1, Prss36, Inip, Prdm1, Arl3, Eed, Slc37a1, Mrpl1, Setdb2, Clasp2, Rnaseh2a, Nfix, Gimap4, Rufy4, Zfyve28, Pmm2, Erc1, Tbl1xr1, Cntrob, Tmem161b, Ubp1, Matcap1,
Tbc1d31, Efcab14, Ajuba, Gcdh, Rnf31, Bcas3, Bzw1, Kif20b, Lag3, Calm2, Crbn, Cdk1, Cenpl, Tomm70a, Nckap1, Ube2r2, Csgalnact2, Arl15, Magi1, Ctr9, Timm23, Trappc3, Gtf3c1, Apmap, Rngtt,
Nprl3, Enox2, Cops2, Isoc1, Phf21a, Hnrnpr, Ndufaf2, Shisa7, Rbm12b1, Etf1, Ppia, Prmt6, Gpsm2, Btla, Oxr1, Zfp874b, Ubl3, Mak, Tmcc1, C730034F03Rik, Hip1, Brca1, Strada, Arsa, Parl,
Etv6, Utp6, Ung, Skic3, Zfp866, Txn2, Tesmin, H2aj, Zfp771, Ndc80, Mgat4b, Pdcd6, Pccb, Jarid2, Xpnpep1, Pcnx1, Zc3h4, Atp5pf, Bcl7b, Mcu, Rnf214, Ube2j1, Slc2a3, Myo6, Rfx3,
Tgtp1, Arpc5, Hsp90aa1, Selenos, Nsun5, Rab37, Znrf1, Fnta, Ltbp2, Osbpl6, Ube2q2, Pym1, Abtb1, Arfrp1, Noxo1, Pagr1a, Frat2, Rnasel, Sun1, Cdc73, Phtf2, Slc4a7, Zbtb37, Samd15, Maip1,
Ptpdc1, Gpr83, Zmiz1, Zfp566, Ppm1j, Lrrc28, Mllt3, Armh1, Lysmd3, Ppp1r12b, Hrh3, Tubgcp4, Smurf1, Hax1, Stk38, Top6bl, Pbk, Cenpi, Tmem87a, Rbm27, Plekha3, Tmem120a, Mon2, Ftsj3, Ccdc85b,
D17H6S53E, Oit3, Lap3, Trbv2, Htra2, Cldn34c1, Surf4, Shb, Ppp2r1b, Brcc3, Epc1, Zfp942, Slc3a2, Ppp1r18, Nek2, Cdin1, Hypk, Cdc40, Tcn2, Cenpq, Ak2, Was, Gm28539, Tbce, Trbv12-1,
Praf2, Dnajc6, Ino80, Llgl1, Pms2, Atp5mj, Susd1, Keap1, Pcdhgb6, Pdap1, Psmd5, Mms22l, Hadhb, Gpr171, Manf, Ftsj1, Dgkd, Ralgapa1, Rpl13a, Rere, Chsy1, Hdac4, Mtnd2, Tfeb, Exph5,
Nemf, Cenpu, Lmnb2, Fxr2, Snrpb, Ino80d, Zup1, Kptn, Cks1b, Stk4, Psmd11, Cyp1b1, Pus1, Cfap184, Ndrg1, Cpap, Psmc5, Neurl1b, Ajm1, Nab1, Vps37d, St7l, Traf5, Ehbp1, Spg21,
Rell1, Slc25a19, Pan3, Phf1, Zscan29, Gja4, Zscan2, Rpp14, Bcs1l, Nop58, Rnf130, Atxn10, Plxnc1, Adrb2, Dnajc24, Adat1, Irf5, Atg14, Marcks, Vps13a, Psmc3, Rfxank, Ehmt2, Cask, Csnk1g2,
Prkca, Tmem18, Pbx2, Skic2, Dnmt3a, Scamp5, Cul4b, Nudcd2, Zfp458, Ppp1r15a, Nol11, Nudt19, Muc1, Cfap77, Gm20479, Naa30, Ass1, Rasgrp2, Hacd2, Ybx3, Med18, Icam2, Gm10720, Mrpl43, Sh3bp2,
Ppp3r1, Suco, Uty, Myzap, Pcmtd1, Ivd, Mboat1, Mis18bp1, Cenpc1, Atp5f1c, Abhd3, Rnpc3, Baiap2, Osbpl9, Mageb3, Abcb7, Ptpn23, Tbc1d10b, Sart1, Rpl10, Clybl, Kti12, Stox1, Cdca5, Mrpl40,
Desi1, Polr1b, H3-3a, Zfp729a, Rela, Atp6v1b2, Tut4, Arl6ip4, Dpy19l3, Gna15, Cip2a, Rc3h2, Pole3, Cplane1, Zscan21, Gtf2a2, Nfu1, Setd2, Dnaaf1, Tgif2, Fosl2, Slmap, Smim13, Uspl1, Il21r,
Rab11fip4, Zfp39, Ptpn6, Bard1, Mier1, Aggf1, Tpst2, Slc31a2, Tmem109, Rbm5, Cutc, Plekho1, Ppp2r5b, Ubtd2, Cd47, Pip5k1a, Ndufa13, Atxn2, Paxx, Vps37c, Zfp691, Cdc45, Cldnd1, Ngdn, Nme2,
Cox5a, Trdv2-2, Zfp248, Nek9, Ighv1-67, Tardbp, Cripto, Adnp, Dip2a, Ric8a, Tmem38a, Elk1, Osbpl2, Atg2b, Pepf, Gin1, Ppp1ca, Naxd, Tmem164, Vipr1, Il12rb2, Prkaca, Amy1, Cog5, Zbed6,
Idh3g, Tpi1, Apex1, Dcaf13, Siah1b, Srrd, Slc15a3, Zfp786, Spa17, Klhl26, Dvl2, Inka1, Slc9a5, Prkcb, Col11a2, Dcaf12, Ubxn8, Nr4a2, Rad9a, Clip2, Zkscan8, Hjurp, Zfp212, Aarsd1, B430305J03Rik,
Abca3, Cdip1, Ralbp1, Trip10, Zc3h14, Ormdl3, Gabbr1, Mknk2, Supt7l, Tubb4b, Pten, Lasp1, Klhl3, Cd53, Tcf19, Hnrnph2, Chtop, Chchd7, Slc67a2, Usp35, Pla2g4f, Zfp809, Cd101, Poc1a, Gmcl1,
Zfp865, Dynlt4, Rac2, Nfyb, Ddb2, Ccz1, Ppa2, Unkl, Fyco1, Zc3h3, Fsip1, Slc30a1, Plk1, Atf2, Harbi1, Glg1, Fas, Sfswap, Samd8, Phtf1, Ipo8, Cyth1, Hps4, Rhbdf2, Unk,
Apbb3, Eef1b2, Mdc1, Sidt1, Dph7, Rtl8b, Rnf114, Gdi1, Cdc37, Naa12, Alkbh3, Mars1, E2f6, Ccdc97, Gls, Clk2, Stard5, Rabggtb, Ccnc, Pnkp, Glb1, Ficd, Pdk3, Lemd3, Primpol,
Mmgt2, Zw10, Vamp2, Rest, Eogt, Chek1, Wdr43, Ogfod2, Suv39h1, Rps3a1, Zfp277, Map10, Nherf1, Zfp606, Lrrc41, Scrib, Il23a, Get4, Kcnab2, Hexim2, Zfp661, Hormad2, Slc39a14, Zfp407, Rsl24d1,
Snap47, Frs3, Gas2l3, Lyst, Angel1, Gpr180, Gimap5, Wdr18, Rbm41, Dtnbp1, Slc12a2, Rraga, Fbxw2, Sirt7, Gpr65, Il10ra, Psenen, Crebzf, Akt2, Akap8, Gm5475, Srf, Blvrb, Evl, Btbd9,
Cyria, Hyou1, Trim68, Traj2, Usp6nl, Tmem185a, Caprin2, Suv39h2, Enthd1, Ccar2, Tmem80, Wdr1, Miga2, Dop1a, Pfkfb1, Chuk, Tst, Mettl18, Tmpo, Hps1, Bpnt1, Haus1, Dld, Azin1, Dedd2,
Wdr35, Cyp4v3, Poglut1, Paqr3, Nap1l4, Pmvk, Slc25a35, Rgs19, Gtpbp3, Rrbp1, Golga4, Cd48, Chfr, Ttc9b, Myl4, Pomt2, Tjp2, Tap1, Cdc20b, Tiprl, Ccnd2, Fdft1, Arap2, Rbbp5, Trbv31,
Irs2, Rhbdl3, Ank, Vwf, Sc5d, Tln1, Fv1, Cwf19l1, Ttc14, Bmyc, Slf2, Btbd10, Fbxo48, Med31, Zfp933, Kansl1, Lsmem1, Mettl1, Hadh, Szrd1, Bad, Smim19, Cwf19l2, Ctps1, Dpcd,
Tbc1d20, Yy1, Eif4a1, Cox6a1, Rce1, C2cd2, Gabpa, Nhsl1, Tango2, Ighmbp2, Slc50a1, Txnl4a, Fbxw7, Gnpda2, Zcchc17, Msh5, Antkmt, Fmnl1, Nenf, Orc1, Il10rb, 2210016L21Rik, Baz2a, Gm4707, Noct,
Gpi1, Ccdc61, Fam204a, Sfxn2, Snrk, Sbno1, Chd9, Pgp, Ngly1, Dlk2, Saysd1, Zfp593, Arl2bp, Smim20, Pbdc1, Echs1, Wdr24, Ifit2, Dcp1b, Slc68a2, Trim46, Ets2, Kif11, Frat1, Ddx10,
Atp1b1, Sdk1, Abt1, Marveld2, Kdg4, Xpo7, Prpf40b, Eci2, Arhgef17, Cox15, Sult2b1, Tamm41, Vcf1, Asnsd1, 2410002F23Rik, Itgb1bp1, Ssh3, Tor1a, Parp11, Shprh, Rcn1, Gm20661, Gabarapl1, Hoxc10, Gm28036,
Hspd1, Orai1, Tubb2a, Mrps14, Mief1, Rbm43, Utp20, Tnik, Gm10840, Dennd4b, Ubr3, Trbv15, Eif5, Vps29, Rpl35a, Sack1g, Prickle3, Atg9b, Pnpla7, Atg2a, Crocc, Zscan12, Shank2, Smg1, Ormdl1,
Blvra, Cfap300, Fubp1, Fmc1, Pyurf, Zfp106, Arhgef6, Nploc4, Gng5, Camta2, Nvl, Btg2, Esyt2, Mtmr9, Dhx16, Lgals3bp, Trappc11, Dnajc17, Ost4, Ydjc, Txnl1, Trim34a, Tpgs1, Ercc2, Fam221a,
Eef1akmt2, Gtf2e1, Mia3, Dmac1, Trav6n-6, Ube2h, Thnsl1, Crebl2, Ccdc28a, Fbxo9, Sccpdh, Mical1, Farp1, Mbd5, Dimt1, Gm21958, Nit2, Peli1, Elac1, Mul1, Tmtc3, Gbp9, Yeats4, Tmem266, Dpm2,
Mipol1, Haus2, Cdk2ap2, Fhl3, Lrif1, Trappc6a, Il20rb, Yap1, Stag1, Cdc14a, Plekha8, Rpl31, Trdmt1, Rbmx2, Cd320, Imp3, Trappc2b, Bcar3, Prkrip1, Usp3, Neurl4, Cirsr, Tle6, Zfp414, Inpp1,
Apaf1, Gpr19, Palld, Dnm3, Dok2, Tbcc, Ehbp1l1, Kif9, Ttc5, Ehd1, Med7, Aup1, Zfp384, Ndufa3, Dctn5, Junb, Vps53, Klk8, Snx9, Zap70, Mllt11, Gzmb, Ufsp1, H1f1, Cadm1,
Cab39, Mplkip, Gm28053, Cdca7l, Scand1, Ccne2, Tcf7l2, Fbxo45, Ddx3x, Epb41l2, Gm12185, Borcs7, Otud1, Jmjd8, Sytl1, Snu13, Rpl27a, Usp16, 4930558K02Rik, Gm29609, Parp6, Sla, Ilrun, Ier3ip1, Zfp207,
Rnf41, Tbl2, Gmfg, Fbxl20, Srsf10, Nfe2l1, Tgoln1, Gm10428, Zfp688, Prxl2a, Cacul1, Havcr2, Large2, Inpp5f, Tex10, Clta, Kdm3a, Polq, Trim12c, Tmem14a, 4833439L19Rik, Pgm3, Sh3bp1, Zfp35, Tmem229b,
Wif1, Rb1cc1, Adap1, Srcap, Tbc1d17, Sirt3, Slc7a6os, Arnt, Larp1, Rpl36a, Cenpn, Nmt2, Lhx2, Gm11168, Acly, Pgm2, Tm2d3, Atrx, Unc50, Lrrc45, Snrpf, Trim26, Dnai1, Acaca, Psap,
Gnai2, Dnhd1, Bfsp2, Mlst8, Ncbp2, Padi3, Rpusd1, Cab39l, Gm16253, Mpv17l, Mrpl22, Trmt11, Pgam5, Rasa2, Mcoln1, Cep55, Srsf11, Btbd6, Dcst1, Nasp, Ube2i, Cacna1s, Zfp217, Gna11, Gnptab,
Pet100, Trps1, Papss1, Heatr5a, Zfp2, Magi3, Accs, Trappc14, Dna2, Gamt, Bin2, Akirin2, Dph6, Snrpa, Sacs, Styxl1, Vdac3, Ubqln1, Trub2, Nus1, Saxo2, Pkd1l3, Mrps15, Trpc4ap, Naa35,
Lrrc8b, Acox3, Asxl2, Plaa, Zfpl1, Yipf3, Sgta, Camk4, Iqsec1, Msmo1, Grpel2, Rasal1, Cbx7, Uxs1, Vps72, Cers4, Hmgn2, Svil, Mt-Cyb, Edf1, Vti1b, Lzts2, Ly6e, Mansc1, Ifrd2,
Sirt2, Man1c1, Lck, Ppp2r5a, Wdr83os, Maco1, Dexi, Zfp322a, Nr1h2, Ssh1, Hoxa7, Stt3a, Chmp2a, Uqcc1, Pik3cg, Nelfb, Isg20, Nudc, Tmem33, Zfp748, Mphosph6, Zbtb39, Emb, Coxfa4l3, Fbxw9,
Eci1, Rap1gds1, Ankrd44, Tcof1, Rreb1, Sec24a, Cisd3, Pacs1, Helq, Rom1, Ppil3, Rab24, Lrp8, Spin2c, Capn15, Acot9, Golga2, Prickle4, Ublcp1, Stk17b, Atg13, Ddx17, Glrx3, Rhobtb2, H2-Ob,
Gzf1, Slc35d2, Pick1, Hnrnpa0, Fam171b, Alg10, Nup188, Mdh1b, Bud31, Tacc3, Esco2, Rmi1, Osgepl1, Fcmr, Nup107, Rsl1, Tmbim4, Slc16a6, Eef1a1, Pdxp, Mettl22, Skp1, Haus8, Dgcr8, Ube3d,
Sf3a3, Traj39, Bcl11b, Spata7, Ccdc184, Ints2, Uri1, Mrps23, Zfp513, Memo1, Ndufv1, Pigl, Nfkbib, Arhgap27, Cbx4, Cop1, Rxylt1, Vamp1, Paqr8, Ywhah, Msi2, Gm37988, Cenps, Gm28051, Ganc,
Use1, Nubp1, Cdk5rap3, Gpr18, Taf1, Nanos1, Wnt3, Dcaf8, Pdss1, Cuta, Zfp994, Kars1, Adap2, Tomm40l, Sap30l, Wdr59, Gnb1l, Prkd2, Tmed4, Tmem147, Tbc1d23, Ten1, Ulk2, Sec11a, Pus3,
Rnf44, Rasa1, Prr13, Dpy19l4, Csk, Usp15, R3hcc1, Mrpl45, Rad51c, Isoc2a, Ube2j2, Tob2, Esco1, Trf, Slc35f6, E4f1, H1f4, Snf8, Dusp16, Rhbdd2, Cdk8, Eps15l1, Spag5, Ptdss2, Nrarp,
Irf2bp2, Mlycd, Sema4b, Rnf169, Aen, Tcta, Vcpip1, Nmnat3, Gpalpp1, Rbm45, Rnps1, Sec23a, Shld1, Larp7, Ly6i, Camkk2, Bacc1, Nfyc, Dnm1, Trpm4, Ushbp1, Dzip1, Dmap1, Selenof, Arrdc1,
Tnk2, Spc25, Acbd5, Nod2, Cct2, Gm21981, Zfp346, Gm21974, Atp5mc2, Gnl2, Mkrn1, Thyn1, Hspa4l, Zdhhc4, Get1, Nap1l3, Psmb3, Diaph1, Ralgds, Dnajc5, Ark2n, Tspyl1, Dnaaf19, Zfp729b, Stam2,
Slc9a9, Tubgcp5, Zpbp, Brd10, Slc61a1, Clpp, Prpf4b, Tmem106c, Gsx1, Trip12, Commd1b, L2hgdh, Zfp787, Dnajb9, Jade3, Hs1bp3, Sema4c, Mzf1, Uba5, Gm5617, Ms4a6c, Dis3l2, Sec22b, Trim56, Smpd3,
Rsf1, Fiz1, Dpm3, Igf2r, Nip7, Spryd7, Snrpc, Atp6v1g2, Xrcc2, Nudt1, Prkd3, Nkiras1, Mrpl27, Tmem177, Rpl4, Gm5464, Marchf6, N4bp2l1, Mpst, Hsdl1, Arhgap31, Mef2a, Ttpal, Xpa, Obi1,
Lrrn3, Rwdd2b, Mgst3, R3hdm1, Rab1a, Immt, Gucd1, Dsn1, Top3b, Zfp446, Cd3g, Togaram1, Lyzl4, Rdh12, Med6, Aak1, Riok2, Mpc1, Fancm, Pqbp1, Senp2, Glyr1, Cops8, Lmbr1, Rap2a,
Pde12, Arg1, Ppp1r37, Herc1, Camk2b, Mrpl32, Frg1, Aloxe3, Wipf1, Rpl3, Gm20390, Tfb2m, Phf3, Gfer, Rtn4ip1, Gpatch8, Mtmr3, Aph1a, Litaf, Hspa2, Dnajc14, Usb1, Ifi214, Rps18, Pacrgl,
Zbtb40, Med10, Vma22, Necab3, Trmt10a, Rmdn1, Tbc1d9, Rhog, Insig2, Actr10, Rps29, Polr2b, Dbr1, Ash2l, Dtx3l, Vmn1r4, Tfam, Psmb4, Ptgr2, Dnajc8, Adpgk, Bbip1, Eif2s2, Prpsap1, Prkcq,
Tubgcp6, Mllt1, Erg28, Gpank1, Ap5z1, Gskip, Fbxw8, Plxna3, Tnf, Prodh2, Wdr45b, Dmac2, Cep295, Gtpbp4, Yjefn3, Wdr47, Ezr, Wdr45, Pura, Ppp6r3, Hddc3, Ndufaf5, Gata3, Dctd, Pitpnm2,
4930522L14Rik, Grap, Rwdd2a, Zfp646, Stag3, Npcd, Aspscr1, Ppp1r15b, Mlh1, Cdk12, Ktn1, Homer1, Lrrc47, Gpam, Isyna1, Zbtb46, Galnt10, 2810021J22Rik, Rgl1, Znrd2, Map2k1, Gprc5a, Gbf1, Dipk1a, Ncoa5,
Emsy, Zfp429, Cdk10, Actn2, Crim1, Hacl2, Or11g27, Lpar5, Armc1, Septin2, Ndufa7, Oma1, Arhgap4, Ccdc25, Ddx19a, Mrps17, Dnajc15, Rfng, Zfp64, Tspan14, Hcls1, Fdxr, Ttc7, Tpgs2, Irak3,
Eya3, Cd6, Fdxacb1, Prickle1, Tars1, Dgkg, Fam117b, Tex30, Zfp707, Cdc14b, Tshz2, Saraf, Rps21, Hilpda, Sgtb, Fam53a, Gns, Commd1, Terf2ip, Ccdc127, Trim71, Pole2, Ube2w, Sema7a, Arc,
Pelo, Trim37, Edem3, Ascc3, Ddx52, Nub1, Tomm7, Csnk1e, Cimap3, Slc4a1ap, Eeig1, Uqcrb, Gimap1, Tmem8b, Herpud2, Spout1, Odr4, Plekhm1, Dnaja2, Nek6, Klhl17, Wdr75, Pprc1, Cplane2, Lmf2,
Prxl2c, Tg, Zswim1, Dhodh, Pias3, S100a2, Ranbp6, Tmem25, Ep400, Camkk1, Nom1, Ift80, Abcb9, Iqcf3, Alg11, Ttc13, Sik3, Cfap97, Mterf3, Aff4, Hnrnpm, 2310009B15Rik, Mrpl23, Pef1, Stpg1,
Ndor1, Fam161a, Zfp868, Pip4p1, Rnf8, Sdhaf3, Slc25a22, Srl, Kbtbd4, Smg8, Pnma1, Vsir, Derl3, P4htm, Copb2, Gen1, Def6, Smc5, Nudcd3, Zdhhc24, Tlr12, Ndrg3, Nrros, Ppp2r3d, Auh,
Clpx, Cemip2, Gtpbp6, Triap1, Cox11, Mrpl16, 4930503L19Rik, Trappc10, Zfp597, Atp11a, Klhdc10, Rbm11, Mok, Polg, Ahcyl1, Cyb5r4, Brpf1, Hap1, Shf, Tet1, Prpf18, Pdcd6ip, Atp6v0d1, Slc35b1, Eif2b1,
Pex10, Gtpbp8, Mesd, Ppp1cb, Tfip11, Prkn, Prr14, Mecr, B3glct, Supt6, Snx18, Zfp747l1, Sapcd2, Inpp5d, Atp6ap2, Tmem87b, Cstb, Trp53bp2, Arhgef11, Wdtc1, Smad6, Abl1, Selenon, Nup155, Arfgef1,
Dlg4, Shpk, Rps19, Cdyl, Rcc1, Klhl15, Tm9sf4, Rcn2, Trpv2, Dcps, Itpkc, Nmi, Cfap61, Gpx1, D630039A03Rik, Cc2d1b, Socs4, Cog1, Rbis, Bag4, Morf4l2, Yae1d1, Ppp2r3c, Tmem167, Aasdh,
Tnip1, Lrrc20, Rasa3, Arpc1b, Mapkapk3, Tmtc4, Lsm7, Commd3, Colgalt1, Washc4, Med15, Twsg1, Cyp39a1, Slc25a42, Dguok, Gle1, Rnaseh2c, Notum, Nudcd1, Dok4, Vars2, Ankrd10, Ptch1, Cep85, Kctd21,
Tdrd3, Mtg1, Mcm3ap, Plk3, Deptor, Srprb, Eif4ebp2, Sumf1, 1700010I14Rik, Klhl18, Nsmf, Plk4, Serinc5, Esyt1, Zfp281, Rpl27, Slf1, Ntpcr, Trim14, Syf2, Dcph1, 6430550D23Rik, Zfp397, Pigh, Banf1,
Tmx4, Ap4m1, Hpca, Zc3h12a, Katnb1, Scamp2, Coa8, Spata33, Foxj3, Taf5l, Slc25a46, A630001G21Rik, Abhd17a, Ttll12, Capzb, Tmem217, Glod4, Tecpr1, Ring1, Armc7, Psmb9, Mrpl50, Mettl15, Nxt2, Akr1b1,
Dnajb11, Smchd1, Sdr39u1, Vav3, Pinx1, Rpl9, Kifap3, Jkamp, Lins1, Sgk1, Stard6, Cnot7, Smc4, Sirt4, Rbm48, Slc7a7, Zranb3, Qsox1, Senp7, Egln2, Arf6, Uggt2, Sema6c, Dtx4, Atp10a,
Zbtb42, H2ac11, Zranb1, Mrps21, Cdkl2, Pdk1, Rinl, Wrap53, Slco3a1, Sars1, Camk2a, Prkx, Trap1, Erh, Srpk1, Tmem143, Acyp1, Ndrg2, Jak2, Prkag2, Pdik1l, Ifrd1, Atat1, Zmym3, Neurl3,
Amotl2, Lmnb1, Ahdc1, Golph3, Rnf166, Klhdc4, Ift122, Gmpr2, Slc25a14, Kcnip2, Nt5c2, Hdgf, Dnajc10, Exosc10, Fam98c, Bcr, Dennd11, Khnyn, Slc25a33, Ypel5, Tyms, Pcdhgb7, Cep104, Pisd, Ogg1,
Shoc2, Gm37240, Nphp1, Raph1, Mast3, Psd4, Map2k7, Tor2a, Phf20, Il2rg, Usp5, Znhit1, Tigd2, Vgf, Eif3j1, Hnrnpc, Tmem230, Clcn2, Xpot, Faap20, Irf2bpl, Cox7c, Slc38a2, Rabl6, Slc39a4,
C1galt1, Zfp568, Srpra, Lims1, Eif3h, Fzr1, Anln, Cnnm3, Maf, Spag8, Max, Calcrl, Pin4, Tyw2, Ssna1, Tex9, Phc2, Phkg2, Smn1, Timm17a, Siah1a, Gmfb, Tatdn2, Fbxo11, Srsf3,
Dhx33, Carnmt1, Atg4c, Ercc6l, Supv3l1, Vps13d, Tpm3, Acvr1c, Ciao2a, Cenpb, Nol9, Rars2, Paf1, Asl, Gpr174, Nacc1, Gm10778, Hif1an, Heg1, Casp8ap2, Wdr12, Ankrd55, Rnft2, Vcl, Ap3m1,
Znrf3, Zfp689, Prdm15, Zbtb4, Nfia, Ugcg, Glrx2, Trp53i13, Fpgt, Adgre5, Patl1, Snrnp27, Dzank1, Psmg1, Nipbl, 4930595D18Rik, Ssh2, A730061H03Rik, Acat1, B9d1, Tbl1x, Eif3c, Gatad2a, Akr1a1, Zfp658,
Atad3a, Socs5, Kcnh6, S100a6, Zbtb14, Slc22a5, Hpn, 4921504E06Rik, Stk11ip, Ezh1, Ndfip2, Rsrp1, Mrps9, Fam120b, Nme7, Tnfrsf18, Tia1, Pik3r2, Dusp5, Pole, Dmtf1, Gmeb2, Kri1, Ghdc, Ndufc1,
Dusp1, Sbf2, Tipin, Ap2a2, Sqor, Ccdc34, Pacs2, Pgk1, Sarnp, BC024978, Slc2a1, Rbm22, Retreg1, Med9, Chpf, Il6st, Acap2, Hdac10, Zgrf1, Wdhd1, Slc25a20, Slc6a6, Nle1, Gtf3a, Cdk5r1,
Rrm2, Plekha2, Hsd17b7, Il1rap, Mkks, Fam151b, Tatdn1, Ell, Shc1, Pabir1, Stk25, Ralgapa2, Chrnb2, Mbtps2, Camta1, Map3k6, Impact, Wrap73, Zfp24, Cyb5b, Dync1li1, Dbp, Washc1, Gm28042, Tbc1d8,
Bbs9, Lig3, Vps36, Tnfsf8, Hsd17b4, Tiam1, Cmc2, P2ry10b, Mcm10, Arhgap39, Hnrnpll, Hey2, Ucp2, Alg6, Sipa1l3, Trappc8, Atp7b, Fxyd6, Fbxl9, Mms19, Fbxw5, Gtf3c6, Zmynd19, Rhbdd1, Map3k2,
Pithd1, Camsap2, Sp2, Vegfa, Commd4, Mapk6, Qrich1, Foxm1

Transcription factor: Foxp3 (forkhead box P3)
